GO term: protein targeting to peroxisome
Species: Arabidopsis thaliana
Database: Gene Ontology annotations
Description: The process of directing proteins towards the peroxisome, usually using signals contained within the protein.
Identifier: GO:0006625
Synonyms: protein-peroxisome targeting
Parent terms: is a protein targeting; is a establishment of protein localization to peroxisome
Aspect: biological process
Evidence codes: IBA biological aspect of ancestor; IEA electronic annotation; IGI genetic interaction; IMP mutant phenotype; TAS traceable author statement

Genes annotated directly (6):
- PEX5 (peroxin 5): acts upstream of or within, IGI with PEX7 PMID:15548601 | involved in, IEA
- PEX19-2 (peroxin 19-2): acts upstream of or within, IGI with PEX13 PMID:26824478
- PEX7 (peroxin 7): acts upstream of or within, IMP PMID:15548601
- PEX14 (peroxin 14): acts upstream of or within, TAS PMID:11060021
- LON2 (lon protease 2): involved in, IBA
- MIA40 (Cox19-like CHCH family protein): acts upstream of or within, IMP PMID:20829360
